Organism: Homo sapiens
Source: Gene Ontology annotations
Aspect: biological process
Evidence codes: IEA electronic annotation; ISS sequence or structural similarity

Genes annotated directly (2):
- TOP2A (DNA topoisomerase II alpha): involved in, IEA
- NCAPH (non-SMC condensin I complex subunit H): involved in, IEA

Genes annotated directly: involved in, ISS; IEA (4):
- EREG (epiregulin)
- MARF1 (meiosis regulator and mRNA stability factor 1)
- RBM46 (RNA binding motif protein 46)
- WEE2 (WEE2 oocyte meiosis inhibiting kinase)

Further genes annotated to more specific terms (20):
HSF2BP MEIOB ORC4 SPIRE1 DDB1 WASHC5 SKA3 TRIM75 PTEN SPIRE2 SKA1 BRME1 MEIKIN MEIOC NDC80 FMN2 DCAF13 SKA2 DMC1 TUBB8

GO term: female meiotic nuclear division
A cell cycle process by which the cell nucleus divides as part of a meiotic cell cycle in the female germline.
Identifier: GO:0007143
Parent terms: is a meiotic nuclear division; part of female gamete generation
Child terms with annotated genes: spindle assembly involved in female meiosis (8); female meiosis I (7); female meiosis chromosome segregation (2); polar body extrusion after meiotic divisions (5)
